Gene list: ACP1
Species: Homo sapiens
Database: Harmonizome dataset Pathway Commons Protein-Protein Interactions
Description: acid phosphatase 1, soluble. The product of this gene belongs to the phosphotyrosine protein phosphatase family of proteins. It functions as an acid phosphatase and a protein tyrosine phosphatase by hydrolyzing protein tyrosine phosphate to protein tyrosine and orthophosphate. This enzyme also hydrolyzes orthophosphoric monoesters to alcohol and orthophosphate. This gene is genetically polymorphic, and three common alleles segregating at the corresponding locus give rise to six phenotypes. Each allele appears to encode at least two electrophoretically different isozymes, Bf and Bs, which are produced in allele-specific ratios. Multiple alternatively spliced transcript variants encoding distinct isoforms have been identified for this gene. [provided by RefSeq, Aug 2008] (NCBI Entrez Gene Database, 52)
Link: http://www.ncbi.nlm.nih.gov/gene/52
Set type: interacting protein
Association: protein-protein associations from low-throughput or high-throughput protein-protein interaction data
Measurement: association by data aggregation

Genes (720):
MAPRE1, SLC25A6, ETHE1, AIMP2, KHSRP, VHL, NUDT21, MCM4, SND1, CTNNB1, PSMA4, TTC39B, ADAP1, ACAT1, VAMP8, CACYBP, EEF1A1, VPS35, HSPD1, RPL13, TNIK, KIDINS220, FLOT1, TCP1, RPL7,
RAC2, EPB41L2, HNRNPH2, RPS20, SQOR, SRP54, GNPAT, KRT19, IPO7, IQGAP1, ILF2, PIGS, TMPO, DTYMK, ITSN2, S100A8, GSTK1, UBC, UBE2N, RPL17, STAT5B, RPL32, PIK3R2, PSMC6, HNRNPK,
COPB1, VCP, VSNL1, EIF3C, SPTBN1, RPS14, PFN1, SMCHD1, NUDT4, ALDH1B1, TIAL1, PAICS, ZAP70, MAPK1, PTPN11, PTGES2, ANKRD17, NR3C1, ITGA5, HLA-A, DNMT1, TAGLN2, PCBP1, SF1, TNPO1,
HNRNPH1, UBR4, MYL6, COPS5, ITGA4, NONO, PSMA7, PPIL1, QKI, CAPNS1, FUBP3, CAPN1, KRT8, HSPE1, CTSH, PSMD13, NIPSNAP2, SNRPD3, S100A7, SCAP, TCERG1, DUSP23, GLRX3, FABP4, HSD17B10,
SRP14, IGF2R, HSP90AA1, CCT4, PUM1, CRKL, SEPTIN2, NUP210, YES1, IGF2BP2, MYO1E, RPL26, RPL13A, ATXN2L, FLNA, ELAVL1, MRTO4, HNRNPDL, MRPL20, PDHA1, PLEK2, PDZD8, FLNC, CAPZA1, ACSL5,
RALA, PFKL, STON2, NIPSNAP1, ECPAS, CSNK1A1, PSMD9, RPS6, DECR1, RPL11, INPPL1, RABL6, SNRNP70, NTPCR, PIN1, PCM1, ABCE1, PKN2, SNRPF, CHMP2A, EIF3I, RPS5, RSL1D1, TMOD2, KRT6A,
AP2B1, CTSD, KRT16, PKM, SYNE1, ACTC1, ANP32B, AP1B1, RPS27, TOMM34, RPS15A, NUP214, STARD10, BZW1, CCT2, PPA1, SGPL1, CD2AP, RPS2, HMGB2, ACSM3, SDCBP, FAR2, CORO1C, SAR1B,
GANAB, HNRNPM, RPS4X, ALYREF, B3GAT3, HBA2, CDC37, CYTH3, RACK1, LCK, EGFR, ESD, SYK, MARCKSL1, RPS24, CYTH1, SDHB, REPS1, CCT7, PI4KA, PRPF3, COPB2, NACA, HSPA8, ARL2,
AHNAK, SLC25A24, GCN1, SNRNP200, SNX3, RPS9, PRDX2, HADHA, RPL10, SARNP, PSME3, MYH9, HBG1, SLC25A1, RBM14, FDFT1, DDX3X, NSF, SEC31A, AP2M1, NSDHL, CYTH2, MYH14, MTREX, NUP188,
PSMD12, EPRS1, RALB, ACOT8, SNAPIN, GP1BB, PLLP, NAA38, PDCD6, CNOT9, GOLGA7, ARHGAP35, EIF3L, CPSF7, GAPDH, HSDL2, ALDH18A1, UBL5, SRSF9, PAK2, DDOST, PSMB1, PFKP, FKBP4, NQO1,
PDS5A, G3BP1, ESYT1, H1-10, CYCS, SCP2, FASN, RBM3, PSMD3, EIF6, UTP18, FN1, LARP1, ATP1A1, DSTN, CIRBP, TUBB, FLNB, BOLA2, RPS23, ARCN1, ARF6, EEF1A1P5, DHX16, G6PD,
PGAM5, LRPPRC, PPP1CB, HNRNPA3, ZYX, AIP, DARS1, NSUN2, TARS1, UBE2M, IPO5, TSPAN8, SEPTIN11, HLA-B, RANBP1, CLTC, PABPC4, VPS51, DDX1, KDR, LYPLA2, RPL22, HBZ, EFTUD2, TPD52L2,
VCAM1, EIF2S1, IGHG1, PRPF8, RAB6A, COASY, VAPA, RUVBL2, ERLIN1, FARSB, SMARCA5, AK2, HNRNPR, FANCI, PHGDH, RPL35, AKR7A2, SLC2A1, EPHB2, HSD17B4, TPD52, HBG2, LBR, GNAI3, SEPTIN9,
IARS1, ANXA1, MTHFD1, TXN, CLIC1, LARS1, EBNA1BP2, RPL15, VDAC2, TUBB6, COPA, TBC1D4, PMVK, RPL30, LDHA, RPS16, DDX18, MYBBP1A, IKBKE, EIF1B, DIAPH1, DHX15, PHLDB3, KRAS, SRSF6,
MDN1, RPS3A, TUBB4B, MCM7, RARS1, PICALM, STOM, ARHGAP1, MRPL43, SRP72, LGALS1, YARS1, MAP4, HK2, FNTA, PSMB2, TFRC, HMGA1, ADD1, CCAR1, DBN1, ARF3, LGALS3, RPL21, ERAP1,
DNAJC7, VTA1, FSCN1, ATP5F1B, EPS15, SLC25A3, BARD1, SRI, RPS7, PHB2, ARHGAP8, CDK1, RBMX, NDUFS1, MRPS23, MARS1, YWHAE, SNX5, CSNK2B, TPM3, PYCR1, NOP56, PPP1CA, GRB2, EMD,
NRF1, TMEM33, ETF1, ITGA6, MIF, SLIRP, NUCLEOLIN, CSE1L, PSMC5, TRAP1, RPS26, NDUFA2, TTC9C, CYFIP1, GMPS, RAB35, YTHDF2, NAA15, ARF4, TUFM, TFAM, CDH1, PDCD6IP, CCT8, HIP1,
UBAP2L, SRM, XPO5, ATP5F1C, RAN, RPL31, CHCHD3, AP2S1, RAC1, PPP2R1A, H1-4, TOP1, EPS15L1, ACBD5, CCT3, SFPQ, DHX30, CCT5, SNRPD1, TMEM109, DDX5, EEF1B2, PRDX1, SCRIB, YBX1,
RPN2, SNRPD2, ALDOA, RPL4, PRDX6, MRPL19, YWHAB, BZW2, ITGB1, ITGB4, CNN2, NUDC, HNRNPA1, EIF4E, LMNB1, ARPC3, RPL3, MBNL1, CHMP4B, KIF5B, RPS3, PTPN23, CUL3, RPL6, AP3S1,
EIF4A3, KPNA2, ADD3, PCMT1, PSMD2, EEF1D, NUP155, HNRNPC, EPCAM, UBE2NL, TTLL12, CD9, STMN1, STIP1, PPT1, TBC1D15, RAP2B, DYNC1LI2, H3-4, PTGES3, DRG1, PSMD11, LSM3, RAP1B, HNRNPL,
IGF2BP1, SART3, RPA1, TLN1, ACTR3, HP1BP3, HSPB1, DYNC1I2, EIF3D, XPO1, UPF1, HSPA9, ACTB, INSR, LLGL2, APOE, HSP90AB1, PRRC2C, RPS13, SFMBT1, DNM2, SDHA, CPT1A, RPS28, CBL,
APRT, ANKHD1, LGALS4, RPL23, ACO2, RPS11, HNRNPAB, RAB11A, H4C6, CAD, IMMT, CDK2, HADHB, XRCC6, GNB1L, VCL, VDAC1, EHD1, PRDX4, HSPA1B, HSPA5, EDC4, PTPN9, PRMT1, MACF1,
SRPK1, PFDN2, CTNND1, EIF3K, SF3B3, PLEC, CAPRIN1, FUBP1, PABPC1, HEATR1, SEC24C, ARL1, SYNCRIP, AFDN, PAFAH1B3, TYMS, XPO7, PPIA, RPL38, PCBP2, BLVRB, PPIH, RCC2, FERMT3, CFL1,
ADAMTSL4, MACROD1, MACROH2A1, TMOD3, RPLP0, GALK1, BUB3, RPS21, AARS1, FUS, MATR3, AKT1, POTEE, VIM, HNRNPD, FNBP1L, BYSL, MEMO1, KIF2C, WDR36, HNRNPUL1, PNP, DDX42, RPL18A, TOP2A,
HIP1R, GSTP1, NAPA, SSRP1, RHEB, RPSA, CLTA, PRKDC, SMARCA4, DDX39B, ATAD3A, H2BC13, EPHA2, LYPLA1, RPL23A, SRP9, UCK2, AP2A1, EPB41, TARDBP, SCCPDH, RCC1, CNBP, HNRNPH3, KRT9,
QARS, RAB10, HNRNPA0, GART, IST1, RPL7A, KPNB1, RPS19, ACTR2, HNRNPU, RPN1, GTF2B, RFC4, MX1, LMNA, PTBP1, SPTAN1, YWHAZ, RAVER1, DDX6, TPR, NUP93, PHF5A, PARP1, DYNC1H1,
EIF4H, FYN, EIF3E, SLC25A5, LRRC59, PES1, RPL5, CCT6A, EIF3A, SRSF1, ACADVL, SFXN1, DDX21, RPL19, HBE1, PRMT5, PITPNB, RRAS, EPHB1, ACSL3, PPP1CC, NDUFS3, PSMA1, MCM2, AGPS,
SAR1A, RPS18, ATP5ME, CHD4, EHD4, EIF4G2, MCM5, SARS1, CBX3, SEC22B, ARF5, PDCD10, RPL18, VASP, FBL, RPL12, CNOT1, RPL10A, XRCC5, HNRNPA2B1, SEPTIN7, U2AF2, PHB1, CAPZB, DAZAP1,
EPN1, VARS1, STXBP5, LGALS3BP, TRIM28, ZC3H15, ACTN4, HLA-H, DDX17, LONP1, RBM4, PGAM1, EIF4G1, ATP5F1A, EEF2, PLS1, KRT2, PHLDB1, PPID, MYO18A
